NONMMUG042400
Mus musculus, miEAA, NPInter mature

microRNAs (3):
mmu-miR-290a-5p, mmu-miR-292a-5p, mmu-miR-293-5p
